Gene list: regulation of intracellular pH (GO:0051453)
Species: Drosophila melanogaster
Database: FlyEnrichr library GO Biological Process GeneRIF
Set type: genes linked to the term through PubMed papers that mention both

Genes (18):
192347, Adgf-A, Akap200, Apc2, Atf3, brat, cno, dpp, Fer2, foxo, hpo, Khc-73, Lk, N, Piezo, POSH, Rap1, wg
